Gene set: Fetal Development-L2-Lung-Ciliated Epithelial Cells
Species: Homo sapiens
Database: Enrichr library Azimuth 2023
Set type: marker genes of a cell type
Resource: https://azimuth.hubmapconsortium.org/

Genes (9):
- AGR2 (anterior gradient 2, protein disulphide isomerase family member)
- AGR3 (anterior gradient 3, protein disulphide isomerase family member)
- CAPS (calcyphosine)
- CFAP299 (cilia and flagella associated protein 299)
- DNAH12 (dynein axonemal heavy chain 12)
- LRRIQ1 (leucine rich repeats and IQ motif containing 1)
- OSBPL6 (oxysterol binding protein like 6)
- RPLP1 (ribosomal protein lateral stalk subunit P1)
- TPPP3 (tubulin polymerization promoting protein family member 3)
